Disease: Bryant-Li-Bhoj neurodevelopmental syndrome 1
Species: Homo sapiens
Database: Alliance of Genome Resources disease annotations
Description: A Bryant-Li-Bhoj neurodevelopmental syndrome that is characterized predominantly by moderate to severe global developmental delay with impaired intellectual development, poor or absent speech, and delayed motor milestones and that has material basis in heterozygous mutation in the H3F3A gene on chromosome 1q42.
Identifier: DOID:0051011
Synonyms: BRYLIB1
Parent terms: is a Bryant-Li-Bhoj neurodevelopmental syndrome
Evidence codes: IAGP association of genotype and phenotype

Associated genes (1):
- H3-3A (H3.3 histone A): implicated, IAGP
